Organism: Mus musculus
Source: MSigDB 2026.2.Mm, Mammalian Phenotype Ontology

Members (11):
Adamts10, Ccn3, Cxxc5, Dnmt3a, Esr2, F2r, Fgfr3, Gja1, Slc5a1, Socs2, Sost

Set: MP_LONG_FEMUR
increased length of the long bone of the thigh
Exact source: MP:0004348
